Organism: Mus musculus
Source: Alliance of Genome Resources disease annotations
Evidence codes: IEA electronic annotation; TAS traceable author statement

Associated genes (4):
- Foxe3 (forkhead box E3): implicated via orthology, IEA based on FOXE3 (Hsa)
- Pitx3 (paired-like homeodomain transcription factor 3): implicated via orthology, IEA based on PITX3 (Hsa) | implicated, TAS (Pitx3<ak>) PMID:12655058; TAS (Pitx3<ak>) PMID:12702666; TAS (Pitx3<ak>) PMID:4970465
- Tsc1 (TSC complex subunit 1): implicated, TAS (Tsc1<tm1Djk>) PMID:28250050
- Vsx1 (visual system homeobox 1): implicated via orthology, IEA based on VSX1 (Hsa)

Further genes annotated to more specific terms (7):
Foxc1 Caprin2 Pxdn Cyp1b1 B3glct Pitx2 Pax6

Disease: anterior segment dysgenesis
An eye disease that is characterized by iris hypoplasia, an enlarged or reduced corneal diameter, corneal vascularization and opacity, posterior embryotoxon, corectopia, polycoria, an abnormal iridocorneal angle, ectopia lentis, and anterior synechiae between the iris and posterior corneal surface and is located in the anterior segment of the eye.
Identifier: DOID:0060648
Synonyms: anterior segment anomalies; anterior segment developmental anomaly; anterior segment mesenchymal dysgenesis; anterior segment ocular dysgenesis; ASMD; ASOD
Parent terms: is a monogenic disease; is a sclerocornea; is a syndrome; is a iris disease; is a Eye Abnormalities
Child terms with annotated genes: anterior segment dysgenesis 1 (1); anterior segment dysgenesis 2 (1); anterior segment dysgenesis 3 (1); anterior segment dysgenesis 4 (1); anterior segment dysgenesis 5 (4); anterior segment dysgenesis 6 (1); anterior segment dysgenesis 7 (1)
